MP:0008208 decreased pro-B cell number
Mus musculus, Enrichr library MGI Mammalian Phenotype 2017

Set type: genes associated with a phenotype

Genes (34):
Abl1, Ccr9, Arid3a, Arid5b, Atp11c, Bad, Cxcl12, Cxcr4, Ebf1, Ets1, Flt3, Flt3l, Fzd9, Hax1, Ifnb1, Il6, Inpp5d, Kat6a, Kmt2e, Lyl1, Nlk, Polg, Rad50, Rnf8, Sh3bp2,
Sox4, Spi1, Tcf12, Tcf3, Tcf4, Tet2, Twsg1, Vamp3, Zbtb7a
